Organism: Caenorhabditis elegans
Source: Alliance of Genome Resources disease annotations
Evidence codes: IEA electronic annotation

Associated genes (9):
- cmd-1 (Calmodulin;EF-hand domain-containing protein): marker via orthology, IEA based on CALM2 (Hsa)
- F07F6.8 (Apolipoprotein L3-like): marker via orthology, IEA based on APOL2 (Hsa)
- mod-5 (Transporter): implicated via orthology, IEA based on SLC6A4 (Hsa)
- ntr-1 (G-protein coupled receptors family 1 profile domain-containing protein;Nematocin receptor 1): implicated via orthology, IEA based on OXTR (Hsa)
- ntr-2 (Nematocin receptor 2): implicated via orthology, IEA based on OXTR (Hsa)
- octr-1 (G-protein coupled receptors family 1 profile domain-containing protein): implicated via orthology, IEA based on ADRA2A (Hsa)
- ser-2 (G-protein coupled receptors family 1 profile domain-containing protein;Tyramine receptor Ser-2): implicated via orthology, IEA based on HTR1A (Hsa)
- ser-4 (G-protein coupled receptors family 1 profile domain-containing protein): implicated via orthology, IEA based on HTR1A (Hsa); IEA based on HTR1B (Hsa)
- smp-1 (Sema domain-containing protein;Semaphorin-1A): marker via orthology, IEA based on SEMA3B (Hsa)

Further genes annotated to more specific terms (256):
glt-3, ace-2, sph-1, glr-1, npr-11, rac-2, ser-1, npr-28, glt-6, cyp-33B1, amx-2, Y45G12C.3, F56A4.4, cyp-35B3, cyp-33C11, cyp-34A1, cyp-14A4, gsto-2, cyp-33C7, arf-6, phf-10, gap-3, akt-1, ifa-1, kcnl-1,
F56A4.3, slo-1, swsn-3, adh-5, let-23, hmg-1.2, lrp-2, swsn-7, cyp-35D1, cyp-35A1, glp-1, dach-1, faah-3, acr-8, fat-3, tol-1, jkk-1, gst-41, lgc-13, nsy-1, nhr-49, cyp-33A1, cyp-14A5, cat-2, rsr-2,
ser-7, cdc-5L, dagl-2, lgc-10, cyp-35C1, alh-2, cyp-33E1, cyp-33C5, rom-1, jmjd-2, lgc-36, aly-3, swsn-4, cyp-34A6, pag-3, cpl-1, mml-1, let-526, cyp-35B1, sod-5, mpk-1, seb-3, gbb-2, cyp-34A7, age-1,
ced-3, cbp-1, acr-3, mod-1, jmjc-1, unc-63, kcnl-2, ham-3, npr-7, nape-1, cyp-44A1, rpl-18A, gas-1, ncam-1, efa-6, cyp-33D3, npr-12, tim-1, fat-1, ddx-17, exc-4, trpa-1, cyp-14A1, abt-2, Y62E10A.13,
faah-5, npr-8, lgc-12, H18N23.2, glb-14, fox-1, daf-9, fat-4, dpff-1, F53E2.2, sbp-1, unc-68, fkb-6, pdk-1, kcnl-4, cyp-35A3, gst-23, let-756, cyp-23A1, mgl-2, eat-6, ced-10, cyp-33C8, cyp-34A5, pbrm-1,
faah-6, alh-1, lgc-37, lin-42, gst-25, acs-19, aat-4, cyp-33C4, npr-9, dop-4, unc-79, cyp-34A2, eps-8, unc-13, gst-1, cyp-33C9, cyp-35A4, grk-1, osm-9, cyp-35B2, nmr-1, lgc-5, lag-1, ifa-3, unc-38,
tbh-1, aly-2, ocr-4, hda-3, pcdr-1, egl-3, bbs-1, rbr-2, cyp-33C2, cyp-34A9, rgs-11, rsu-1, sox-2, gsto-3, kcnl-3, asd-1, cat-1, cyp-35A5, cyp-33C12, ntc-1, zmp-5, zmp-2, mel-32, cyp-14A2, irk-2,
nmr-2, acy-3, sir-2.1, faah-2, praf-3, glt-1, pkc-2, npr-32, glr-2, tph-1, zmp-3, ctbp-1, rgs-7, cyp-33D1, npr-24, gst-44, nape-2, gab-1, sod-1, ctl-2, cyp-36A1, gst-10, cyp-33C6, aph-2, cyp-33C3,
glr-3, csp-3, unc-25, utx-1, cku-80, aex-3, aly-1, faah-4, irk-1, mcm-5, rgs-10, akt-2, faah-1, ace-1, jnk-1, gar-3, dat-1, cyp-34A10, pkc-1, fdps-1, C02D5.4, gbb-1, swsn-9, kin-1, swsn-2.2,
cyp-35A2, npr-1, rab-3, dop-3, cyp-33C1, dop-1, lgc-11, glt-7, gck-2, exl-1, aat-9, cyp-33E2, ctl-3, bas-1, ocr-1, lgc-16, ercc-1, apl-1, hda-1, ctl-1, unc-18, swsn-6, irk-3, lin-12, swsn-1,
unc-47, K03B8.6, glb-34, glt-5, apr-1, cyp-34A8

Disease: substance abuse
A substance-related disorder that involves a maladaptive pattern of substance use leading to significant impairment in functioning.
Identifier: DOID:302
Synonyms: substance abuses
Parent terms: is a substance-related disorder
Child terms with annotated genes: opioid abuse (17); alcohol use disorder (238); amphetamine abuse (24); cocaine abuse (28); cannabis abuse (9)
